# GOBP_CAMERA_TYPE_EYE_DEVELOPMENT

Organism: Homo sapiens
Source: MSigDB 2026.2.Hs, GO biological process

camera-type eye development

Members (202):
ABI2, ACTL6A, ACVR2B, ACVRL1, ALDH1A3, ANGPTL7, ATF4, ATOH7, ATP2B4, ATP8A2, BBS4, BFSP1, BMPR2, BSG, C12orf57, CACNA1C, CALB1, CASP2, CEP290, CHD7, CLDN19, CLDN3, CNGA3, COL4A1, CRB1,
CRB2, CRYAA, CRYBA1, CRYBA2, CRYBA4, CRYBB1, CRYBB2, CRYBB3, CRYBG3, CRYGA, CRYGB, CRYGC, CRYGD, CRYGN, CRYGS, CYP1A1, CYP1B1, DAG1, DCX, DLL1, DLL4, DLX1, DLX2, DMD, DRD2,
DSCAM, DTNB, DTNBP1, EFEMP1, EFNA5, EPHA2, FBN1, FBN2, FGF2, FLT1, FOS, FOXE3, FOXF2, FOXL2, FOXN4, FZD4, FZD5, GPM6A, HDAC1, HDAC2, HES5, HIPK1, HIPK2, HPCA, HSF4,
IFT122, INHBA, KDM2B, KDM5B, KRT12, LCTL, LENEP, LHX1, LRP5, MAF, MED1, MEGF11, MFSD2A, MTNR1B, MYH15, MYOM1, MYOM2, NES, NEUROD1, NEUROD4, NF1, NF2, NHS, NPHP1, NRL,
NRP1, OPN4, OPN5, OSR2, PAX2, PAX4, PAX6, PDE6A, PDE6B, PDGFRA, PDGFRB, PER2, PHACTR4, PITX2, PITX3, PLAAT1, PLAAT3, POU4F2, PRICKLE1, PROM1, PROX1, PROX2, PRSS56, PSEN1, PTF1A,
PTPRM, RAB3GAP1, RBP4, RD3, RDH13, RORB, RP1, RP1L1, RPE65, RS1, SAMD11, SAMD7, SAXO6, SCAPER, SDK1, SDK2, SERPINF1, SGCA, SGCB, SGCD, SGCG, SHROOM2, SIX3, SKI, SLC17A6,
SLC17A7, SLC17A8, SLC1A1, SLC6A3, SMARCA4, SMARCD3, SNTA1, SNTB1, SOX11, SOX12, SOX4, SOX8, SOX9, SPRED1, SPRED2, SPRED3, SPRY1, SPRY2, SSPN, STRA6, TBC1D32, TBX2, TDRD7, TENM3, TFAP2A,
TFAP2B, TGFB2, TH, THY1, TMOD1, TOPORS, TSKU, TSPAN12, TTLL5, TWIST1, UNC45B, USP45, VEGFA, WNT16, WNT2, WNT2B, WNT5A, WNT5B, WNT6, WNT7A, WNT7B, WNT9A, WNT9B, WT1, XRN2,
ZHX2, ZNF513

Exact source: GO:0043010
